Structure: embryonic peripheral glial cell 3
Species: Drosophila melanogaster
Database: Alliance of Genome Resources curated wild-type expression
Description: Embryonic peripheral glial cell associated with the intersegmental nerve (ISN). It is the most lateral cell located in the transition zone between the CNS and the PNS (exit area), laterally to ePG2. It develops from neuroblast 1-3 (von Hilchen et al., 2008) and gives rise to a subperineurial glial cell (von Hilchen et al., 2013).
Identifier: FBbt:00110106
Synonyms: ePG3
Parent terms: is a exit glial cell; is a ectodermal derivative; is a embryonic peripheral glial cell

Genes expressed here (6):
- bero (belly roll): (embryonic stage 17, RNA in situ) PMID:18077143; (embryonic stage 15, RNA in situ) PMID:18077143; 3 more
- Fie (Fire exit): (embryonic stage 15, in situ reporter) PMID:18077143; (embryonic stage 13, in situ reporter) PMID:18077143; 6 more
- H15 (H15): (embryonic stage 16, in situ reporter) PMID:18077143; (embryonic stage 14, in situ reporter) PMID:18077143; 5 more
- nej (nejire): (embryonic stage 15, in situ reporter) PMID:21213301
- Ntan1 (N-terminal amidohydrolase 1): (embryonic stage 16, in situ reporter) PMID:30002129; (embryonic stage 16, immunohistochemistry) PMID:30002129
- svp (seven up): (embryonic stage 15, in situ reporter) PMID:18077143; (embryonic stage 13, in situ reporter) PMID:18077143; 3 more
